# superior vena cava

Organism: Homo sapiens
Source: Harmonizome dataset TISSUES Text-mining Tissue Protein Expression Evidence Scores
Set type: tissue
Association: protein-tissue associations from automated text-mining of biomedical literature
Measurement: association by text-mining

The venous trunk draining blood from the head, neck, upper extremities, and chest; it begins by union of the two brachiocephalic veins, passes directly downward, and empties into the right atrium of the heart. (BRENDA Tissue and Enzyme Source Ontology, BTO_0002683)

Genes (131):
- PLAT (plasminogen activator, tissue type)
- DORIP1 (dopamine receptor interacting protein 1)
- NPPA (natriuretic peptide A)
- PLD5 (phospholipase D family member 5)
- RBM10 (RNA binding motif protein 10)
- DNAI1 (dynein axonemal intermediate chain 1)
- MEGF9 (multiple EGF like domains 9)
- IPPK (inositol-pentakisphosphate 2-kinase)
- SLC35B2 (solute carrier family 35 member B2)
- SERPINC1 (serpin family C member 1)
- TBX1 (T-box transcription factor 1)
- TARP (TCR gamma alternate reading frame protein)
- ALB (albumin)
- PATE1 (prostate and testis expressed 1)
- INVS (inversin)
- ZIC3 (Zic family zinc finger 3)
- NOTCH1 (notch receptor 1)
- EVC2 (EvC ciliary complex subunit 2)
- HCN4 (hyperpolarization activated cyclic nucleotide gated potassium channel 4)
- KCNJ13 (potassium inwardly rectifying channel subfamily J member 13)
- PAAF1 (proteasomal ATPase associated factor 1)
- F5 (coagulation factor V)
- PROS1 (protein S)
- MLX (MAX dimerization protein MLX)
- TNS3 (tensin 3)
- PGRMC1 (progesterone receptor membrane component 1)
- SPATA21 (spermatogenesis associated 21)
- PTCH1 (patched 1)
- BET1 (Bet1 golgi vesicular membrane trafficking protein)
- POLR1D (RNA polymerase I and III subunit D)
- AFP (alpha fetoprotein)
- CD7 (CD7 molecule)
- AVP (arginine vasopressin)
- PLCE1 (phospholipase C epsilon 1)
- ARR3 (arrestin 3)
- TUBE1 (tubulin epsilon 1)
- AADACL3 (arylacetamide deacetylase like 3)
- GSTZ1 (glutathione S-transferase zeta 1)
- PDLIM1 (PDZ and LIM domain 1)
- CRCP (CGRP receptor component)
- MAN2C1 (mannosidase alpha class 2C member 1)
- PAX5 (paired box 5)
- F3 (coagulation factor III, tissue factor)
- TMOD1 (tropomodulin 1)
- LEMD3 (LEM domain containing 3)
- F2 (coagulation factor II, thrombin)
- GJA5 (gap junction protein alpha 5)
- MKKS (MKKS centrosomal shuttling protein)
- COLQ (collagen like tail subunit of asymmetric acetylcholinesterase)
- BARX1 (BARX homeobox 1)
- PTH (parathyroid hormone)
- CNTN3 (contactin 3)
- MCPH1 (microcephalin 1)
- TSPAN7 (tetraspanin 7)
- GJC1 (gap junction protein gamma 1)
- SCO2 (synthesis of cytochrome C oxidase 2)
- INS (insulin)
- F8 (coagulation factor VIII)
- NCBP1 (nuclear cap binding protein subunit 1)
- GJA1 (gap junction protein alpha 1)
- JPT1 (Jupiter microtubule associated homolog 1)
- FUT4 (fucosyltransferase 4)
- ESRRG (estrogen related receptor gamma)
- SMUG1 (single-strand-selective monofunctional uracil-DNA glycosylase 1)
- POMC (proopiomelanocortin)
- MS4A1 (membrane spanning 4-domains A1)
- GRAP2 (GRB2 related adaptor protein 2)
- GATA4 (GATA binding protein 4)
- CPS1 (carbamoyl-phosphate synthase 1)
- GNB1 (G protein subunit beta 1)
- IDH1 (isocitrate dehydrogenase (NADP(+)) 1)
- PAX2 (paired box 2)
- SIX5 (SIX homeobox 5)
- ZFPM2 (zinc finger protein, FOG family member 2)
- CD34 (CD34 molecule)
- TCN1 (transcobalamin 1)
- F12 (coagulation factor XII)
- PROC (protein C, inactivator of coagulation factors Va and VIIIa)
- TXNL1 (thioredoxin like 1)
- CHEK1 (checkpoint kinase 1)
- TERF2 (telomeric repeat binding factor 2)
- CRP (C-reactive protein)
- CD5 (CD5 molecule)
- GRHL1 (grainyhead like transcription factor 1)
- PIN1 (peptidylprolyl cis/trans isomerase, NIMA-interacting 1)
- IL31RA (interleukin 31 receptor A)
- EHMT1 (euchromatic histone lysine methyltransferase 1)
- ERG (ETS transcription factor ERG)
- ANKRD11 (ankyrin repeat domain 11)
- MECOM (MDS1 and EVI1 complex locus)
- HLA-DQB1 (major histocompatibility complex, class II, DQ beta 1)
- HSPE1 (heat shock protein family E (Hsp10) member 1)
- HPN (hepsin)
- KLF10 (KLF transcription factor 10)
- NPY (neuropeptide Y)
- TRIM21 (tripartite motif containing 21)
- GPT (glutamic--pyruvic transaminase)
- ACHE (acetylcholinesterase (Yt blood group))
- S1PR3 (sphingosine-1-phosphate receptor 3)
- EDN1 (endothelin 1)
- CAPNS1 (calpain small subunit 1)
- NPPB (natriuretic peptide B)
- ZNF135 (zinc finger protein 135)
- EZR (ezrin)
- HTRA2 (HtrA serine peptidase 2)
- SIX2 (SIX homeobox 2)
- FOXP1 (forkhead box P1)
- ITGA2B (integrin subunit alpha 2b)
- NFKB1 (nuclear factor kappa B subunit 1)
- CTSC (cathepsin C)
- CDAN1 (codanin 1)
- FOXO4 (forkhead box O4)
- TBX3 (T-box transcription factor 3)
- MAP4 (microtubule associated protein 4)
- FOS (Fos proto-oncogene, AP-1 transcription factor subunit)
- IKBKG (inhibitor of nuclear factor kappa B kinase regulatory subunit gamma)
- LYZ (lysozyme)
- UBA52 (ubiquitin A-52 residue ribosomal protein fusion product 1)
- IL2RA (interleukin 2 receptor subunit alpha)
- CD79A (CD79a molecule)
- DLL1 (delta like canonical Notch ligand 1)
- CHL1 (cell adhesion molecule L1 like)
- SCG5 (secretogranin V)
- MBTPS1 (membrane bound transcription factor peptidase, site 1)
- SERPINB3 (serpin family B member 3)
- ARPP21 (cAMP regulated phosphoprotein 21)
- GPANK1 (G-patch domain and ankyrin repeats 1)
- CA2 (carbonic anhydrase 2)
- IGHV5-51 (immunoglobulin heavy variable 5-51)
- TBX5 (T-box transcription factor 5)
- BCL6 (BCL6 transcription repressor)
